Pathway: Ardeparin Action Pathway
Species: Mus musculus
Database: SMPDB, Enrichment Map gene sets
Identifier: SMP0000275
Note: members projected from human orthologs

Genes (21):
Col1a1, F10, F11, F12, F13a1, F13b, F2, F3, F5, F7, F8, F9, Fga, Fgb, Fgg, Ggcx, Klkb1, Plat, Plg, Serpinc1, Vkorc1
